# positive regulation of endoplasmic reticulum unfolded protein response

Organism: Sus scrofa
Source: Gene Ontology annotations
Aspect: biological process
Evidence codes: IEA electronic annotation

Any process that activates or increases the frequency, rate or extent of endoplasmic reticulum unfolded protein response.

Genes annotated directly (3):
- ERN1 (endoplasmic reticulum to nucleus signaling 1): involved in, IEA
- PIK3R1 (phosphoinositide-3-kinase regulatory subunit 1): involved in, IEA
- SHISA5 (shisa family member 5): involved in, IEA

Further genes annotated to more specific terms (2):
- ATF6 (activating transcription factor 6)
- BOK (BCL2 family apoptosis regulator BOK)

Identifier: GO:1900103
Synonyms: activation of ER unfolded protein response; activation of erUPR; positive regulation of ER unfolded protein response; positive regulation of erUPR; up regulation of endoplasmic reticulum unfolded protein response; up regulation of ER unfolded protein response
Parent terms: is a regulation of endoplasmic reticulum unfolded protein response; is a positive regulation of intracellular signal transduction; is a positive regulation of response to endoplasmic reticulum stress
Regulates: positively regulates endoplasmic reticulum unfolded protein response
Child terms with annotated genes: positive regulation of ATF6-mediated unfolded protein response (1); positive regulation of PERK-mediated unfolded protein response (1)
